abnormally decreased length of hindgut
Xenopus laevis, Xenbase phenotype annotations

Abnormal(ly) decreased length of hindgut (Temporary definition).

Identifier: XPO:0115376

Genes whose perturbation gives this phenotype (6):
- sfrp5.L (secreted frizzled-related protein 5 L homeolog): mRNA injection PMID:18981481
- dkk1.L (dickkopf WNT signaling pathway inhibitor 1 L homeolog): mRNA injection PMID:18981481
- dkk1.S (dickkopf WNT signaling pathway inhibitor 1 S homeolog): mRNA injection PMID:18981481
- dvl2.S (dishevelled segment polarity protein 2 S homeolog): mRNA injection PMID:18981481
- dvl2.L (dishevelled segment polarity protein 2 L homeolog): mRNA injection PMID:18981481
- sfrp5.S (secreted frizzled-related protein 5 S homeolog): mRNA injection PMID:18981481
